Organism: Homo sapiens
Source: Human Phenotype Ontology gene annotations

Genes with this phenotype in their diseases (36):
- ACTG2 (actin gamma 2, smooth muscle): visceral myopathy 1 (OMIM:155310)
- BRCA1 (BRCA1 DNA repair associated): Familial pancreatic carcinoma (ORPHA:1333, frequent)
- BRCA2 (BRCA2 DNA repair associated): Familial pancreatic carcinoma (ORPHA:1333, frequent)
- CDKN2A (cyclin dependent kinase inhibitor 2A): Familial pancreatic carcinoma (ORPHA:1333, frequent)
- ERBB3 (erb-b2 receptor tyrosine kinase 3): visceral neuropathy, familial, 1, autosomal recessive (OMIM:243180, 1/3)
- FLNA (filamin A): intestinal pseudoobstruction, neuronal, chronic idiopathic, X-linked (OMIM:300048)
- HNRNPK (heterogeneous nuclear ribonucleoprotein K): Neurodevelopmental disorder-craniofacial dysmorphism-cardiac defect-skeletal anomalies syndrome due to a point mutation (ORPHA:453504, occasional); Neurodevelopmental disorder-craniofacial dysmorphism-cardiac defect-skeletal anomalies syndrome due to 9q21.3 microdeletion (ORPHA:352665, occasional)
- IDS (iduronate 2-sulfatase): mucopolysaccharidosis type 2 (OMIM:309900)
- KRAS (KRas proto-oncogene, GTPase): Familial pancreatic carcinoma (ORPHA:1333, frequent)
- LIG3 (DNA ligase 3): mitochondrial DNA depletion syndrome 20 (mngie type) (OMIM:619780, 7/7)
- MT-CO1 (mitochondrially encoded cytochrome c oxidase I): MELAS (ORPHA:550, occasional)
- MT-CO2 (mitochondrially encoded cytochrome c oxidase II): MELAS (ORPHA:550, occasional)
- MT-CO3 (mitochondrially encoded cytochrome c oxidase III): MELAS (ORPHA:550, occasional)
- MT-ND1 (mitochondrially encoded NADH dehydrogenase 1): MELAS (ORPHA:550, occasional)
- MT-ND4 (mitochondrially encoded NADH dehydrogenase 4): MELAS (ORPHA:550, occasional)
- MT-ND5 (mitochondrially encoded NADH dehydrogenase 5): MELAS (ORPHA:550, occasional)
- MT-ND6 (mitochondrially encoded NADH dehydrogenase 6): MELAS (ORPHA:550, occasional)
- MT-TF (mitochondrially encoded tRNA phenylalanine): MELAS (ORPHA:550, occasional)
- MT-TH (mitochondrially encoded tRNA histidine): MELAS (ORPHA:550, occasional)
- MT-TL1 (mitochondrially encoded tRNA leucine 1 (UUA/G)): MELAS (ORPHA:550, occasional)
- MT-TQ (mitochondrially encoded tRNA glutamine): MELAS (ORPHA:550, occasional)
- MT-TS1 (mitochondrially encoded tRNA serine 1 (UCN)): MELAS (ORPHA:550, occasional)
- MT-TS2 (mitochondrially encoded tRNA serine 2 (AGU/C)): MELAS (ORPHA:550, occasional)
- MT-TW (mitochondrially encoded tRNA tryptophan): MELAS (ORPHA:550, occasional)
- MYH11 (myosin heavy chain 11): visceral myopathy 2 (OMIM:619350, 1/8)
- PALB2 (partner and localizer of BRCA2): Familial pancreatic carcinoma (ORPHA:1333, frequent)
- PALLD (palladin, cytoskeletal associated protein): Familial pancreatic carcinoma (ORPHA:1333, frequent)
- POLG (DNA polymerase gamma, catalytic subunit): sensory ataxic neuropathy, dysarthria, and ophthalmoparesis (OMIM:607459); mitochondrial DNA depletion syndrome 4b (OMIM:613662, 2/2); mitochondrial DNA depletion syndrome 1 (OMIM:603041, 11/17); 1 more
- RABL3 (RAB, member of RAS oncogene family like 3): Familial pancreatic carcinoma (ORPHA:1333, frequent)
- RAD21 (RAD21 cohesin complex component): Mungan syndrome (OMIM:611376, 3/3)
- SGO1 (shugoshin 1): chronic atrial and intestinal dysrhythmia (OMIM:616201, 17/17)
- SMAD4 (SMAD family member 4): Familial pancreatic carcinoma (ORPHA:1333, frequent)
- SMO (smoothened, frizzled class receptor): Curry-Jones syndrome (OMIM:601707, 2/10)
- TP53 (tumor protein p53): Familial pancreatic carcinoma (ORPHA:1333, frequent)
- TWNK (twinkle mtDNA helicase): sensory ataxic neuropathy, dysarthria, and ophthalmoparesis (OMIM:607459); Sensory ataxic neuropathy-dysarthria-ophthalmoparesis syndrome (ORPHA:70595, occasional)
- TYMP (thymidine phosphorylase): mitochondrial DNA depletion syndrome 1 (OMIM:603041, 11/17)

Phenotype: Intestinal pseudo-obstruction
A functional rather than mechanical obstruction of the intestines, associated with manifestations that resemble those caused by an intestinal obstruction, including distension, abdominal pain, nausea, vomiting, constipation or diarrhea, in an individual in whom a mechanical blockage has been excluded.
Identifier: HP:0004389
Synonyms: Intestinal pseudoobstruction
Parent terms: is a Abnormal intestine morphology; is a Gastrointestinal dysmotility
